Relations of Homo sapiens FAM86B1 in curated interaction databases, through Pathway Commons

FAM86B1 interacts with FAM86C1P (BioGRID) [PMID 33961781]; LCOR (IntAct) [PMID 35914814].